Organism: Drosophila melanogaster
Source: FlyEnrichr library GO Molecular Function 2018
Set type: genes annotated to a Gene Ontology molecular function

Genes (139):
- CG10543 (uncharacterized protein)
- Zaf1 (ZAD and Architectural Function 1)
- CG5849 (uncharacterized protein)
- CG33552 (uncharacterized protein)
- sina (seven in absentia)
- dx (deltex)
- Rnf11 (Ring finger protein 11)
- fab1 (fab1 kinase)
- Mrgn1 (Mahogunin ring finger 1)
- POSH (Plenty of SH3s)
- LUBEL (Linear Ubiquitin E3 ligase)
- Pu (Punch)
- Bre1 (Bre1)
- Zfrp8 (Zinc finger protein RP-8)
- CG31198 (uncharacterized protein)
- snky (sneaky)
- Rnf146 (Ring finger protein 146)
- CG3281 (uncharacterized protein)
- Mul1 (Mitochondrial E3 ubiquitin protein ligase 1)
- CG17019 (uncharacterized protein)
- superdeath (Suppressor of ER stress-induced death)
- CG5347 (uncharacterized protein)
- elfless (elfless)
- CG7653 (uncharacterized protein)
- Rpn3 (Regulatory particle non-ATPase 3)
- Sce (Sex combs extra)
- CG30431 (uncharacterized protein)
- CG13344 (uncharacterized protein)
- Zmynd10 (Zinc finger MYND-type containing 10)
- Psc (Posterior sex combs)
- CG33144 (uncharacterized protein)
- Diap1 (Death-associated inhibitor of apoptosis 1)
- az2 (az2)
- Trim9 (Tripartite motif containing 9)
- Acer (Angiotensin-converting enzyme-related)
- CG2926 (uncharacterized protein)
- CG5382 (uncharacterized protein)
- Roc1a (Regulator of cullins 1a)
- d4 (d4)
- QC (Glutaminyl cyclase)
- stl (stall)
- kipf (kipferl)
- CG17260 (uncharacterized protein)
- Diap2 (Death-associated inhibitor of apoptosis 2)
- CG32847 (uncharacterized protein)
- CG5334 (uncharacterized protein)
- neur (neuralized)
- meep (meep)
- CG17048 (uncharacterized protein)
- CG10761 (uncharacterized protein)
- mib2 (mind bomb 2)
- mei-P26 (meiotic P26)
- Smyd3 (SET and MYND domain containing, class 3)
- CG6168 (uncharacterized protein)
- RpS29 (Ribosomal protein S29)
- stc (shuttle craft)
- RAF2 (RING-associated factor 2)
- Timp (Tissue inhibitor of metalloproteases)
- nkd (naked cuticle)
- CG8419 (uncharacterized protein)
- CG8773 (uncharacterized protein)
- Iru (Iruka)
- tn (thin)
- CG1909 (uncharacterized protein)
- Sec23 (Secretory 23)
- CG8910 (uncharacterized protein)
- Rpn2 (Regulatory particle non-ATPase 2)
- CG2681 (uncharacterized protein)
- sordd1 (suppression of retinal degeneration disease 1 upon overexpression 1)
- Hakai (hakai)
- Rpn10 (Regulatory particle non-ATPase 10)
- SP1029 (SP1029)
- Mi-2 (Mi-2)
- Sodq (Sodesque)
- Rbpn-5 (Rabaptin-5)
- CG9855 (uncharacterized protein)
- CG13442 (uncharacterized protein)
- CG8349 (uncharacterized protein)
- Rpn1 (Regulatory particle non-ATPase 1)
- strat (stratum)
- mib1 (mind bomb 1)
- CG11134 (uncharacterized protein)
- Vps8 (Vacuolar protein sorting 8)
- dnr1 (defense repressor 1)
- lmgA (lemming A)
- Hph (HIF prolyl hydroxylase)
- CG17717 (uncharacterized protein)
- CG14435 (uncharacterized protein)
- dgrn (degringolade)
- CG31807 (uncharacterized protein)
- Pbgs (Porphobilinogen synthase)
- gol (goliath)
- CG31441 (uncharacterized protein)
- CG8774 (uncharacterized protein)
- unk (unkempt)
- CG1317 (uncharacterized protein)
- sordd2 (suppression of retinal degeneration disease 1 upon overexpression 2)
- RNF220 (ring finger protein 220)
- Roc1b (Regulator of cullins 1b)
- CG34375 (uncharacterized protein)
- CG11360 (uncharacterized protein)
- Scm (Sex comb on midleg)
- Vps11 (Vacuolar protein sorting 11)
- Psa (Puromycin sensitive aminopeptidase)
- CG17328 (uncharacterized protein)
- CG2991 (uncharacterized protein)
- CG12477 (uncharacterized protein)
- sip3 (septin interacting protein 3)
- narya (narya)
- Vps29 (Vacuolar protein sorting 29)
- CG14983 (uncharacterized protein)
- CG12362 (uncharacterized protein)
- CG7694 (uncharacterized protein)
- CG13481 (uncharacterized protein)
- CG5245 (uncharacterized protein)
- snama (something that sticks like glue)
- Mat1 (Menage a trois 1)
- Cnot4 (CCR4-NOT transcription complex subunit 4)
- CG42335 (uncharacterized protein)
- CG4496 (uncharacterized protein)
- CG17721 (uncharacterized protein)
- gzl (godzilla E3 ubiquitin protein ligase)
- Ccs (Copper chaperone for superoxide dismutase)
- CG34289 (uncharacterized protein)
- Veneno (veneno)
- CG6923 (uncharacterized protein)
- isoQC (iso Glutaminyl cyclase)
- CG8353 (uncharacterized protein)
- CG17329 (uncharacterized protein)
- CG4080 (uncharacterized protein)
- Topors (Topoisomerase I-interacting protein)
- Pex10 (Peroxin 10)
- CG11247 (uncharacterized protein)
- Nse1 (Non-SMC element 1)
- CG14655 (uncharacterized protein)
- CG8003 (uncharacterized protein)
- CG11951 (uncharacterized protein)
- Hpf1 (Histone PARylation factor 1)
- CG8360 (uncharacterized protein)

Set: zinc ion binding (GO:0008270)
